Transcription factor: ZNF221 (zinc finger protein 221)
Species: Homo sapiens
Database: ChEA3 tissue library, ovary
Content: genes co-expressed with the factor in samples of this tissue

Co-expressed genes (300):
FGD5P1, RP11-353H3.1, ASZ1, CRIPTOP6, OR6C69P, RP11-692C23.1, RP4-535B20.2, LARP1BP1, HNRNPA1P24, RP11-166J5.1, CH507-254M2.5, OR4C14P, GTSF1L, OR7G1, RP11-648L3.1, MIA, HMGB1P16, NPAP1P3, CDK4P1, CYP4F25P, PSMB7P1, HMGB3P24, AF121897.4, RP11-266L9.1, SPCS2P3,
RP11-294C11.10, SINHCAFP1, FBXO40, BTBD18, AC073063.10, MTCYBP23, H2AB1, CEACAMP2, RP5-1119A7.11, OR5F1, MOCS1P1, KATNBL1P2, MTATP6P20, RP11-403I13.9, RP11-454H13.1, ALG1L14P, MARK3P1, OR52B5P, CTBP2P4, KRT9, RP11-567G24.1, HMGB3P19, RP11-142L4.3, MT1HL1, PRSS3P5,
CA1, RP11-440G2.2, EMCN, MTND5P10, UBE3D, CCDC121, AMZ2P2, GAPDHP27, TLCD2, RP11-738O11.9, HSPD1P15, RPS10P18, RPS19P3, MYT1L, RP3-399J4.4, RAD51AP1P1, CD207, ZNF827, VDAC1P10, OR7A17, RP5-994D16.12, PRELID3A, C11orf42, HYAL4, RP11-366I13.3,
TMC1, BLOC1S1, AP000662.9, TAF1B, GPR22, ALG1L7P, SLC51B, CIAO2A, PRIMPOL, CHD5, USP9Y, FAM162B, CABP4, FOSL1P1, GPR26, CLCP2, AKR1B1P2, NPM1P14, RPL29P25, ABTB2, RP3-514P16.1, DNAAF1, EYA3, KCTD9, FHL5,
FOXL2NB, AURKAP1, TM4SF19, FAT2, GNAT2, BRD7P4, CRBN, RP4-814D15.1, RPGRIP1L, TGM3, RP11-697N18.2, CENPS-CORT, RP11-598D12.1, HTR1D, CBY1, MFSD2B, OR2W5, RP11-317B17.4, LCN15, SLC24A1, AC067940.1, IQCJ, C3orf70, RP5-981L23.2, HMGB3P17,
GPRASP3, PCDHGA9, SAXO5, TMEM17, KRT8P15, LBHD1, CCNI2, PNPO, ZNF887P, ADAMTS18, ZFAND4, RP11-463H24.1, AREL1, UTP23, LYSMD1, AADACL4, AKR1B1P1, GPR39, GLB1L3, C10orf143, LENG9, AOC1, C7orf57, PIP5K1P1, AP005901.1,
MTND4P6, DDX19A, SERPINB10, CA6, MFHAS1, RP3-525L6.2, VAMP1, ATP8A2, RP11-274B21.13, RGS3, RP11-291L19.1, KLHL33, FCF1P8, ZNF383, SLC17A4, RP11-451G4.2, HK2P1, RP1-217P22.2, PHLPP1, ADD1, RPS7P10, BTN3A2, C12orf60, RP11-848P1.9, RP11-296A16.1,
C8orf44-SGK3, TMEM239, SLC22A23, RBBP6, CES4A, LAMB4, MAPK6P3, CHMP3, RP11-508N22.9, L3MBTL1, SLC25A48, RP11-449H3.1, RP11-75A9.3, RAC1P1, ZNF302, RNF222, CTC-527H23.1, UQCRHL, RPL18P10, OR2G3, GDAP1L1, TM4SF20, RP11-115L11.1, P2RY8, TUBBP10,
CHCHD4P4, DYNC1I1, OR2A42, RP11-617J18.1, TAMM41, NCMAP, RP11-597A11.4, LPAR4, ELOCP33, SLC51A, GCNA, TMEM168, PRCC, TTLL6, LRRC34, PCDHB13, RP11-20I20.1, CYB561, DNAJC12, CTD-2022H16.3, SLC18A1, AC000078.5, CKAP2L, NDUFA5, TAGLN2P1,
CSTL1, WHAMMP3, CYSRT1, RP11-603K19.1, CH17-64J14.4, GSTM5, C13orf42, CTC-471F3.5, NACA4P, FTLP6, HECW2, RP11-218F4.2, SHOX, SLFN12L, PPP1R27, GRHL1, GS1-393G12.13, IDNK, TVP23A, SAP30L, TBC1D3B, USP17L16P, RP11-313J2.1, TMEM184C, CLN3,
INPP4A, RP11-583F24.3, NIBAN3, KMT5A, MTND4P27, TTYH1, NOL10, PAQR7, ZNF180, STEEP1, S1PR5, USP17L14P, KCNJ2, ZNF767P, RP11-15B24.3, CHST6, ELOA2, PPP4R3B, PGAP4, ATP7B, MFN2, CT62, ZNF750, KCTD6, RP11-173G21.1,
RNF223, PRAMEF17, AGBL4, TNS4, HEPACAM, P4HTM, AC009299.4, RNF212, RP11-861E21.3, NCALD, RPL36AP48, AC091493.1, ZBTB34, FBXO42, DHX8, RAP2C, SPATA31G1, ZNF300P1, PGBD4, CNOT10, METTL2B, SIGLEC10, C14orf132, CHST4, RP11-177N22.2
